# membrane lipid metabolic process (GO:0006643)

Organism: Caenorhabditis elegans
Source: WormEnrichr library GO Biological Process GeneRIF
Set type: genes linked to the term through PubMed papers that mention both

Genes (9):
- cccp-1 (CARD domain-containing protein)
- grl-21 (Ground-like domain-containing protein)
- lpr-1 (Lipocalin domain-containing protein;Lipocln_cytosolic_FA-bd_dom domain-containing protein)
- lpr-3 (Lipocalin domain-containing protein)
- manf-1 (Mesencephalic astrocyte-derived neurotrophic factor homolog)
- nhr-25 (Nuclear hormone receptor family member nhr-25)
- paqr-2 (Adiponectin receptor protein)
- ptr-24 (SSD domain-containing protein)
- unc-13 (Phorbol ester/diacylglycerol-binding protein unc-13;Protein kinase C)
